Disease: Amyotrophic Lateral Sclerosis
Species: Homo sapiens
Database: Comparative Toxicogenomics Database
Identifier: MESH:D000690

Marker or mechanism genes (45):
- ACTL6B (actin like 6B): PMID 28973294
- ATXN2 (ataxin 2): PMID 27377857, 28478440
- C9orf72 (C9orf72-SMCR8 complex subunit): PMID 25442110, 27713094, 28122516, 28478440, 28973294
- CAMK1G (calcium/calmodulin dependent protein kinase IG): PMID 23624525
- CFAP410 (cilia and flagella associated protein 410): PMID 27455348
- CHMP2B (charged multivesicular body protein 2B): PMID 16807408
- DPP6 (dipeptidyl peptidase like 6): PMID 18084291
- ERBB4 (erb-b2 receptor tyrosine kinase 4): PMID 32065797
- ERCC6L2 (ERCC excision repair 6 like 2): PMID 30879219
- ESRRA (estrogen related receptor alpha): PMID 22975021
- FUS (FUS DNA/RNA binding protein): PMID 28478440, 29419416, 29434138, 30455313
- GFAP (glial fibrillary acidic protein): PMID 11723166
- GSR (glutathione-disulfide reductase): PMID 16681429
- GSTP1 (glutathione S-transferase pi 1): PMID 16109392
- MFN1 (mitofusin 1): PMID 22975021
- MFN2 (mitofusin 2): PMID 22975021
- MIR206 (microRNA 206): PMID 22975021, 27538595
- MIR214 (microRNA 214): PMID 27538595
- MIR23A (microRNA 23a): PMID 22975021
- MIR424 (microRNA 424): PMID 27538595
- MIR455 (microRNA 455): PMID 22975021
- MOBP (myelin associated oligodendrocyte basic protein): PMID 27455348
- NEK1 (NIMA related kinase 1): PMID 26945885, 27455347
- NRF1 (nuclear respiratory factor 1): PMID 22975021
- OPTN (optineurin): PMID 21059646, 25096716
- PLA2G4A (phospholipase A2 group IVA): PMID 15816863
- PON1 (paraoxonase 1): PMID 28070599
- PPARGC1A (PPARG coactivator 1 alpha): PMID 22975021
- PPARGC1B (PPARG coactivator 1 beta): PMID 22975021
- PTGS2 (prostaglandin-endoperoxide synthase 2): PMID 11220737, 15816863
- SCFD1 (sec1 family domain containing 1): PMID 27455348
- SIGMAR1 (sigma receptor chaperone 1): PMID 24885036
- SLC1A2 (solute carrier family 1 member 2): PMID 11723166
- SLC6A1 (solute carrier family 6 member 1): PMID 20132478
- SMARCA4 (SWI/SNF related BAF chromatin remodeling complex subunit ATPase 4): PMID 28973294
- SOD1 (superoxide dismutase 1): PMID 10025816, 10930589, 11220737, 11590119, 11723166
- SOD2 (superoxide dismutase 2): PMID 8866423
- SQSTM1 (sequestosome 1): PMID 19765191
- SS18L1 (SS18L1 subunit of BAF chromatin remodeling complex): PMID 28973294
- TARDBP (TAR DNA binding protein): PMID 18372902, 21167262, 22879928, 23104007, 23891805
- TNFRSF21 (TNF receptor superfamily member 21): PMID 24113175
- TP53 (tumor protein p53): PMID 17434459
- TUBA4A (tubulin alpha 4a): PMID 28478440
- UBB (ubiquitin B): PMID 22994484
- UNC13A (unc-13 homolog A): PMID 19734901

Therapeutic target genes (3):
- DBR1 (debranching RNA lariats 1): PMID 23104007
- NFE2L2 (NFE2 like bZIP transcription factor 2): PMID 27012417
- CD40LG (CD40 ligand): PMID 20348957
